microRNA family: miR-376c-3p (seed ACAUAGA)
Species: Homo sapiens
Database: TargetScanHuman 8.0
Description: Members: hsa-miR-376c-3p AACAUAGAGGAAAUUCCACGU
Method: default predictions from seed matches in 3' UTRs; a lower score predicts stronger repression

Cumulative weighted context++ score -0.4 or lower (19):
DUSP11 EN2 GABRG2 GULP1 HBEGF HSDL1 KANSL1L NEUROD6 PAFAH1B1 PHLDA2 PSPC1 SYF2 TAFA1 TMEM38B USP43 WNT3 YTHDF1 ZCCHC12 ZNF146

Score from -0.4 to -0.2 (78):
ESRRG SUSD6 NR2F1 FRY MFAP3L NKX3-1 SNX18 RASAL2 BAG5 TMEM255A OPCML NKD1 PFDN4 ERO1A CCDC186 KLHL28 GNAQ HOXB7 CNIH2 CCDC178 HNRNPK CACNA1G CALB1 RYBP FBXO28
RARB CPEB3 TESK2 PLPP3 HS3ST3B1 SASH1 MEIS2 HOXB6 ARID4A EDN1 STON2 PDE8B AMER2 VLDLR NETO1 C3orf70 ZSWIM6 C3orf80 LRP11 CACNB2 SMARCA1 BMI1 PAPSS2 PHIP ALCAM
NFIB B4GALT1 CPEB4 FUS HACD2 ERP44 MSX1 OPN3 FLT3 ERMP1 B3GNT9 PPEF1 LIX1L FAM170B MSL2 ZMYM2 RFX6 COMMD3-BMI1 SLC25A37 SDC2 RFTN2 DOK6 SORCS1 ANKRD13C WDR44
COL8A1 NR2F2 VAPB

Score weaker than -0.2, or not scored (172):
PTPRB, ADAM22, EMP2, KAT6A, CISD3, ELOA, GAL3ST4, RP11-1055B8.7, UBE2N, ZNF746, NKX3-2, RNF169, C1RL, SETD1B, USP47, HHIP, NEXMIF, RIMS3, NTNG1, CREBBP, ARID2, VEZF1, CCNT2, UBQLN2, PPARGC1B,
ATXN1L, CASZ1, THSD7A, CDH11, RORB, ABLIM3, GRK3, GRIP1, ROCK1, UBA2, KCTD16, SEC62, LRRC40, DCAF7, BLTP3B, OBI1, RELCH, LNPEP, ZCCHC2, RABGEF1, TOX, SENP1, RAVER2, ABCA1, CNTN4,
CENPP, HCN1, PCBP2, AEBP2, PRICKLE1, FRMD3, ARFGEF2, WNT9A, ENDOD1, GMEB1, FBXW2, PPP6C, RAB2A, GRM5, KDM5B, STUM, RLIM, TNRC6B, BPTF, RAD51L3-RFFL, AGO3, TAB2, ARNT, FAM76A, XKR6,
TIAM1, PTBP2, NUDT4, TEFM, ADCY9, CCDC85C, ARFGEF1, LRWD1, ADGRL3, WIZ, AZIN1, PLD1, HIVEP3, TBC1D12, GRAMD1B, FKBP5, PROX1, WNT2B, TMEM132C, IPO7, HCN4, SLC44A1, SP3, NRXN3, PYGO1,
RAP1GAP2, TLR10, POU2F1, TRERF1, RGS7BP, CYRIB, HIVEP2, DOCK11, LSAMP, RFFL, CABLES1, PCLO, SOX6, PRR12, PDE5A, LCOR, PHC3, CAMK1D, LDLRAD4, XKR4, SRGAP1, RPS6KA5, SATB1, WBP4, CDK12,
CREB1, ROBO1, SREK1, HERC3, KPNA2, ADAMTSL1, EIF4E, NFAT5, CYRIA, MIDEAS, ANKFY1, SOX4, EHF, MINDY2, CBLN1, USP1, NETO2, ING5, NWD2, LIMCH1, PTPRD, ONECUT1, LARP4, BHLHE41, UNC80,
ACSL1, ITGA8, KLHL14, OTUD4, PDGFA, PTPN4, AMFR, TENM3, MINAR1, NCOA1, EXPH5, MMP16, SLC6A6, ATP2B4, SHANK3, GLG1, SLC4A8, TP53RK, CBX4, TGFBR3, ZNF423, IGSF9B
